Transcription factor: NEUROD6 (neuronal differentiation 6)
Species: Homo sapiens
Database: ChEA3 tissue library, lung
Content: genes co-expressed with the factor in samples of this tissue

Co-expressed genes (300):
PPP1R17, NHLH1, NCAN, XKR7, BTBD17, RCOR2, NHLH2, RIMS4, TLCD3B, ATP1A3, RGS8, TMEM151B, MYOD1, JPH4, CAMKV, EPHA8, CRABP1, CACNA1B, KNOP1P5, INSM1, SOD1P3, STMN4, KCNC1, UNC13A, SNTB1,
GRM2, FNDC5, SCRT1, NCAM1, NTN3, SSTR3, KCNJ4, SYP, SCG3, SEPTIN3, RHBDL3, KIF5C, LACTBL1, GNAO1, MYT1, SCRT2, CRMP1, NKX2-4, IGLVIVOR22-1, ATP2B2, SLC8A2, THSD7B, TNNI1, SNAP91, UNC5A,
KCNQ2, DEFA6, AC092159.1, KIF5A, FERD3L, CNTN2, L1CAM, CCDC188, GRM4, KLHDC8A, IGKV2OR2-10, DCX, KCNA2, OLIG1, ATP2B3, PPM1E, GDAP1L1, SYNDIG1, CHST8, OR14A16, SPTBN4, CCDC177, CARMIL3, EYA2, CACNA1F,
DBH, FBLL1, GK2, PDZD4, BARHL1, SLIT1, SRPK3, SCAMP5, MYADML2, LHX3, GPC2, CBLN1, INHBE, RP11-810K23.9, LMO1, CRHR1, SULT4A1, CBFA2T2, CDK5R2, CHD5, ZDHHC22, BRSK2, AC152010.1, KCNH2, STXBP5L,
SH3GL2, PGBD4P5, KIF19, MCF2L, SOBP, DLK1, GNG3, BSN, SATL1, HPCA, TMEM121B, NRXN2, INSRR, RUNDC3A, RP11-635O16.1, KIF1A, LZTS1, PHF21B, TTBK1, DPYSL5, FEZF1, NEUROD1, ANK1, PCDH8, CELF3,
COL11A2, CCDC92B, AC245015.1, ACTL6B, CPLX3, OR10R3P, HES6, LHFPL4, TMCC2, CTNNA2, DLGAP3, TMEFF1, NRXN1, CNGB3, HEPACAM2, CHRND, ADAM22, MTCL3, BEX1, GABRB2, UNC79, OR10R2, CABP7, HS6ST3, WSCD1,
MAPK8IP2, SPATA31E1, DUSP26, VWA5B2, SLC6A5, TRIM9, SNCB, RIMS3, CPLX1, EBF3, INHBC, PGBD5, EPHA6, MAPT, BRSK1, NKAIN1, ARHGEF4, MYC, DRD2, PDE2A, ELAVL2, SLC38A5, ZIC5, RXFP3, SRCIN1,
RBM22P3, RAB39A, PCBP4, SPSB4, SLC17A6, NPPA, IGFBPL1, NETO1, USP41P, TMOD2, KCNK9, NYAP1, TTC9B, TMPRSS5, MTCO2P12, RP1-302G2.5, DLL3, CADPS, CNTNAP2, EML6, PDSS2, OGDHL, DACH1, PDIA2, SV2B,
CDH22, TBC1D24, FAM222A, SSBP3, ST8SIA3, ANKRD13B, CDK5R1, IGLV11-55, ANKRD34C, RP3-403A15.5, RBP1, TUB, TMEM63C, STMN3, IGSF21, MAPK8IP1, MAST1, ABCC8, RIMBP2, TMCC1P1, KLK3, MTHFD2P4, RBFOX1, OLIG2, PTPRN,
SH2D6, RASD2, SOX11, GPR26, AP000445.2, ASIC1, CBFA2T3, AASDHPPT, AZGP1P1, HOXC4, CMB9-14B22.1, CKM, RIPPLY2, ATG5, ZNF334, GCNT1P2, CRACD, COL9A3, GJC3, RPS6KL1, CSRNP3, WNK2, ASPDH, DCC, HOXA9,
ADGRL1, BEND4, RP11-184C23.4, SCGB1D2, KCND2, ZIC2, CDCA4P3, MMD2, PODXL2, IGHVII-62-1, SEMA6C, RP11-633G11.1, OR7E90P, TRIM51, MEX3A, F9, SNX18P27, SRL, PRAMEF10, GAL3ST3, NOP56P2, SLC7A3, HMX2, SAGE2P, OR4A3P,
MYBPC2, IGHVII-53-1, IGHVII-78-1, TCEAL7, RP1-232L22__A.1, NOXO1, CELSR3, HUNK, ELAVL4, ASH2LP1, FOXO6, HMGB3P13, ZNF663P, TOPAZ1, GNB3, ASPNAT, OR52A1, OR4P1P, RP11-632K21.3, AC084121.17, MYT1L, DSCAM, MEGF11, CDHR1, RP11-170L3.6
